# baeR KO iModulon

Organism: Escherichia coli K-12 MG1655
Source: iModulonDB, dataset modulome
Method: independent component analysis of an RNA expression compendium
Expression variance explained: 0.10%

Member genes:
- baeR (b2079): DNA-binding transcriptional activator BaeR [Transcription]
- fecR (b4292): regulator for fec operon, periplasmic [Inorganic ion transport and metabolism]
- fecI (b4293): RNA polymerase sigma factor FecI [Transcription]
- insA-7 (b4294): KpLE2 phage-like element; IS1 repressor protein InsA [Replication, recombination and repair]
- yjhU (b4295): KpLE2 phage-like element; putative DNA-binding transcriptional regulator YjhU [Transcription]
- yjhG (b4297): KpLE2 phage-like element; D-xylonate dehydratase [Amino acid transport and metabolism]
- sgcR (b4300): KpLE2 phage-like element; putative DNA-binding transcriptional regulator SgcR [Transcription]
- sgcE (b4301): KpLE2 phage-like element; putative epimerase SgcE [Carbohydrate transport and metabolism]
- sgcA (b4302): putative PTS enzyme IIA component SgcA [Carbohydrate transport and metabolism]
- sgcQ (b4303): KpLE2 phage-like element; putative nucleoside triphosphatase [Function unknown]
- sgcX (b4305): KpLE2 phage-like element; putative endoglucanase with Zn-dependent exopeptidase domain [Carbohydrate transport and metabolism]
- yjhP (b4306): KpLE2 phage-like element; putative methyltransferase YjhP [Translation, ribosomal structure and biogenesis]
- yjhQ (b4307): KpLE2 phage-like element; putative acetyltransferase TopAI antitoxin YjhQ [Function unknown]
- nanS (b4309): N-acetyl-9-O-acetylneuraminate esterase [Function unknown]
- nanM (b4310): N-acetylneuraminate mutarotase [Cell wall/membrane/envelope biogenesis]
- fimB (b4312): regulator for fimA [Transcription]
- fimE (b4313): regulator for fimA [Transcription]
- sgcB (b4565): putative PTS enzyme IIB component SgcB [Carbohydrate transport and metabolism]
- topAI (b4566): KpLE2 phage-like element; toxin of the TopAI-YjhQ toxin-antitoxin system, TopA inhibitor [Function unknown]

Function: baeR KO
Category: Envelope Stress
